Organism: Homo sapiens
Source: Enrichr library Rummagene kinases
Set type: gene sets mined from supplementary tables of open-access papers
Resource: https://rummagene.com/

Genes (103):
- ADAM15 (ADAM metallopeptidase domain 15)
- ADAP2 (ArfGAP with dual PH domains 2)
- AIFM3 (AIF family member 3)
- ALDH2 (aldehyde dehydrogenase 2 family member)
- ANXA2 (annexin A2)
- ANXA2P2 (annexin A2 pseudogene 2)
- AP1S2 (adaptor related protein complex 1 subunit sigma 2)
- ARHGEF10L (Rho guanine nucleotide exchange factor 10 like)
- CAMK1 (calcium/calmodulin dependent protein kinase I)
- CARD9 (caspase recruitment domain family member 9)
- CCDC149 (coiled-coil domain containing 149)
- CCDC88A (coiled-coil and HOOK domain protein 88A)
- CD1D (CD1d molecule)
- CD300C (CD300c molecule)
- CD33 (CD33 molecule)
- CD36 (CD36 molecule (CD36 blood group))
- CD68 (CD68 molecule)
- CD86 (CD86 molecule)
- CLCN5 (Cl-/H+ antiporter 5)
- CNTLN (centlein)
- COL8A2 (collagen type VIII alpha 2 chain)
- COMMD9 (COMM domain containing 9)
- CPM (carboxypeptidase M)
- CPVL (carboxypeptidase vitellogenic like)
- CREG1 (cellular repressor of E1A stimulated genes 1)
- CSF1R (colony stimulating factor 1 receptor)
- CTSB (cathepsin B)
- CYBB (cytochrome b-245 beta chain)
- CYFIP1 (cytoplasmic FMR1 interacting protein 1)
- DAGLA (diacylglycerol lipase alpha)
- DLG4 (discs large MAGUK scaffold protein 4)
- DUSP3 (dual specificity phosphatase 3)
- EPB41L3 (erythrocyte membrane protein band 4.1 like 3)
- ERMAP (erythroblast membrane associated protein (Scianna blood group))
- FBP1 (fructose-bisphosphatase 1)
- FCN1 (ficolin 1)
- FCN2 (ficolin 2)
- FUCA2 (alpha-L-fucosidase 2)
- FXYD6 (FXYD domain containing ion transport regulator 6)
- FXYD6P3 (FXYD domain containing ion transport regulator 6 pseudogene 3)
- FZD1 (frizzled class receptor 1)
- GAS2L1 (growth arrest specific 2 like 1)
- GLB1 (galactosidase beta 1)
- GPBAR1 (G protein-coupled bile acid receptor 1)
- HEXB (hexosaminidase subunit beta)
- HK1 (hexokinase 1)
- HNMT (histamine N-methyltransferase)
- IL17RC (interleukin 17 receptor C)
- INSR (insulin receptor)
- IQSEC2 (IQ motif and Sec7 domain ArfGEF 2)
- ITSN1 (intersectin 1)
- KCNK6 (potassium two pore domain channel subfamily K member 6)
- KCTD12 (potassium channel tetramerization domain containing 12)
- KCTD15 (potassium channel tetramerization domain containing 15)
- LDLRAD3 (low density lipoprotein receptor class A domain containing 3)
- LOXL3 (lysyl oxidase like 3)
- LRP1 (LDL receptor related protein 1)
- MAN2B1 (mannosidase alpha class 2B member 1)
- MITF (melanocyte inducing transcription factor)
- MPEG1 (macrophage expressed 1)
- MRAS (muscle RAS oncogene homolog)
- MS4A14 (membrane spanning 4-domains A14)
- MS4A6A (membrane spanning 4-domains A6A)
- MS4A6E (membrane spanning 4-domains A6E)
- MS4A7 (membrane spanning 4-domains A7)
- MTMR11 (myotubularin related protein 11)
- MYCL (MYCL proto-oncogene, bHLH transcription factor)
- MYCLP1 (MYCL pseudogene 1)
- NAGA (alpha-N-acetylgalactosaminidase)
- NEURL1 (neuralized E3 ubiquitin protein ligase 1)
- NHSL3 (NHS like 3)
- NIBAN2 (niban apoptosis regulator 2)
- NLN (neurolysin)
- OAF (out at first homolog)
- PLA2G4A (phospholipase A2 group IVA)
- PLAGL2 (PLAG1 like zinc finger 2)
- PLCB3 (phospholipase C beta 3)
- PLD3 (phospholipase D family member 3)
- PLXNB2 (plexin B2)
- PNKD (PNKD metallo-beta-lactamase domain containing)
- PSAP (prosaposin)
- RAB34 (RAB34, member RAS oncogene family)
- RIN1 (Ras and Rab interactor 1)
- RPS6KA4 (ribosomal protein S6 kinase A4)
- RTN1 (reticulon 1)
- SDC3 (syndecan 3)
- SIGLEC6 (sialic acid binding Ig like lectin 6)
- SLC37A2 (solute carrier family 37 member 2)
- SLC39A11 (solute carrier family 39 member 11)
- SLC43A3 (solute carrier family 43 member 3)
- SLC7A7 (solute carrier family 7 member 7)
- SPRED1 (sprouty related EVH1 domain containing 1)
- STAB1 (stabilin 1)
- STAC3 (SH3 and cysteine rich domain 3)
- STARD8 (StAR related lipid transfer domain containing 8)
- TGFBI (transforming growth factor beta induced)
- TM9SF4 (transmembrane 9 superfamily member 4)
- TMEM150B (transmembrane protein 150B)
- TNFSF13 (TNF superfamily member 13)
- TPP1 (tripeptidyl peptidase 1)
- TTYH3 (tweety family member 3)
- UGGT2 (UDP-glucose glycoprotein glucosyltransferase 2)
- ZNF385A (zinc finger protein 385A)

Set: PMC4580625-pone.0138726.s006.xlsx-Immune Molecular modules-CSF1R Mod CSF1R
Study: PMC4580625
